# thyrotoxicosis

Organism: Homo sapiens
Source: Harmonizome dataset DISEASES Text-mining Gene-Disease Association Evidence Scores
Set type: disease
Association: gene-disease associations from automated text-mining of biomedical literature
Measurement: association by text-mining

A thyroid gland disease that is characterized by excess thyroid hormone. (Human Disease Ontology, DOID_7997)

Genes (107):
TRH, TG, TSHR, SERPINA7, THRB, TXNRD2, TPO, INS, SCN4A, SLC5A8, SHBG, KCNE3, PTH, GPHB5, IYD, ALPG, ALPP, ALPL, KCNJ12, DIO3, BGLAP, ALB, PCDHA1, CALCA, CACNA1S,
IFNA1, TTR, PRELID1, SST, POMC, KCNJ2, DIO2, GCG, DNAH8, AMD1, KCNJ14, DIO1, THRSP, HLA-DPB2, GPHA2, KCNE4, HLA-DRB1, ABR, KCNE5, ACSM2A, IL6, GHRL, SLC5A5, GHRH, GNAS,
PRL, LXN, SLC16A2, CA1, COL1A2, IGF1, REN, CRP, NODAL, NUCB2, LEP, BDH1, PROP1, TOX, AKTIP, TSHB, CS, TBCA, SEM1, NPPA, ASMT, HLA-A, LIPE, TLK2, C1QTNF5,
HCN2, SERPINA6, SLCO1C1, PCDH11Y, LCT, VKORC1, ADH7, LHX3, LPO, SERPINA4, ADM, IL2, F2, NDUFA5, HECA, PCDH11X, SIX6, CLCN6, MYBPC1, MGP, SULT2A1, SLC26A4, KHDRBS3, ACHE, CTRL,
RSPO1, CAPNS1, CTLA4, GH1, PAX8, YME1L1, CTSD
